endosome organization
Rattus norvegicus, Gene Ontology annotations

A process that is carried out at the cellular level which results in the assembly, arrangement of constituent parts, or disassembly of endosomes.

Identifier: GO:0007032
Synonyms: endosome organisation
Parent terms: is a vesicle organization; part of endomembrane system organization
Child terms with annotated genes: synaptic vesicle to endosome fusion (5); multivesicular body organization (9); endosomal lumen acidification (5); intralumenal vesicle formation (2); endosome membrane tubulation (5)
Aspect: biological process
Evidence codes: IBA biological aspect of ancestor; IEA electronic annotation; IMP mutant phenotype; ISO sequence orthology; ISS sequence or structural similarity

Genes annotated directly (20):
- Pheta1 (PH domain containing endocytic trafficking adaptor 1): involved in, IBA; ISO
- Sqstm1 (sequestosome 1): involved in, ISS; IBA; IEA; ISO
- Fhip1b (FHF complex subunit HOOK interacting protein 1B): involved in, ISS; IBA; ISO
- Plekha3 (pleckstrin homology domain containing A3): involved in, IEA
- Anxa8 (annexin A8): involved in, IBA; ISO
- Rab5al1 (Rab5a, member RAS oncogene family-like 1): involved in, IMP (occurs in hippocampal neuron) PMID:8043272
- Pheta2 (PH domain containing endocytic trafficking adaptor 2): involved in, IBA; IEA; ISO
- Plekhj1 (pleckstrin homology domain containing J1): involved in, IEA
- Bloc1s6 (biogenesis of lysosomal organelles complex 1 subunit 6): involved in, IEA
- Washc1 (WASH complex subunit 1): acts upstream of or within, ISO | involved in, ISO
- Pik3c3 (phosphatidylinositol 3-kinase, catalytic subunit type 3): involved in, IMP PMID:12453151
- Snx33 (sorting nexin 33): involved in, IEA; ISO
- Hook3 (hook microtubule-tethering protein 3): involved in, IEA; ISO
- Rab5a (RAB5A, member RAS oncogene family): involved in, IMP (occurs in hippocampal neuron) PMID:8043272
- Usp8 (ubiquitin specific peptidase 8): involved in, IBA; IEA; ISO
- Vps18 (VPS18 core subunit of CORVET and HOPS complexes): acts upstream of or within, ISO | involved in, IBA; IEA; ISO
- Arfgef2 (ARF guanine nucleotide exchange factor 2): involved in, ISS; IBA; IEA; ISO
- Stx6 (syntaxin 6): acts upstream of or within, ISO | involved in, IEA
- Plekhf1 (pleckstrin homology and FYVE domain containing 1): involved in, IBA; ISO
- Dnajc13 (DnaJ heat shock protein family (Hsp40) member C13): involved in, IEA; ISO

Genes annotated directly: involved in, ISO (10):
Snx10 Chmp2b Rab22a Cyth2 Vps33b Dnm1 Exoc8 Hook2 Washc4 Hook1

Genes annotated directly: acts upstream of or within, ISO (6):
- Vps4a (vacuolar protein sorting 4 homolog A)
- Tmem127 (transmembrane protein 127)
- Vps4b (vacuolar protein sorting 4 homolog B)
- Rab5c (RAB5C, member RAS oncogene family)
- Rab5b (RAB5B, member RAS oncogene family)
- Cc2d1a (coiled-coil and C2 domain containing 1A)

Genes annotated directly: involved in, IBA (6):
Pi4k2a, Pi4k2b, Plekhf2, Usp50, Vps11, Washc5

Genes annotated directly: involved in, ISS; ISO (5):
- Lamtor1 (late endosomal/lysosomal adaptor, MAPK and MTOR activator 1)
- Lamtor1l1 (late endosomal/lysosomal adaptor, MAPK and MTOR activator 1 like 1)
- Aktip (AKT interacting protein)
- Ubr4 (ubiquitin protein ligase E3 component n-recognin 4)
- Laptm4b (lysosomal protein transmembrane 4 beta)

Further genes annotated to more specific terms (23):
- Vps37c (VPS37C subunit of ESCRT-I)
- Snx5 (sorting nexin 5)
- Rab11a (RAB11a, member RAS oncogene family)
- Faslg (Fas ligand)
- Aqp11 (aquaporin 11)
- Snx1 (sorting nexin 1)
- Bacc1 (BPTF associated chromatin complex component 1)
- Vti1a (vesicle transport through interaction with t-SNAREs 1A)
- Rab27a (RAB27A, member RAS oncogene family)
- Snf8 (SNF8 subunit of ESCRT-II)
- Rnasek (ribonuclease K)
- Stx12 (syntaxin 12)
- Stx7 (syntaxin 7)
- Coro1c (coronin 1C)
- Snx3 (sorting nexin 3)
- Rilp (Rab interacting lysosomal protein)
- Tmem9 (transmembrane protein 9)
- Vamp4 (vesicle-associated membrane protein 4)
- Micall2 (MICAL-like 2)
- Vps37b (VPS37B subunit of ESCRT-I)
- Tmcc1 (transmembrane and coiled-coil domain family 1)
- Stam (signal transducing adaptor molecule)
- Stam2 (signal transducing adaptor molecule 2)
